MED24
Homo sapiens, miEAA, miRTarBase mature

microRNAs (19):
hsa-miR-197-3p hsa-miR-216b-3p hsa-miR-3941 hsa-miR-6508-5p hsa-miR-324-3p hsa-miR-603 hsa-miR-24-3p hsa-miR-4789-3p hsa-miR-362-3p hsa-miR-766-3p hsa-miR-320a-3p hsa-miR-8485 hsa-miR-335-5p hsa-miR-329-3p hsa-miR-16-5p hsa-miR-8067 hsa-miR-18a-3p hsa-miR-98-5p hsa-miR-3680-3p
